Organism: Homo sapiens
Source: Harmonizome dataset HuGE Navigator Gene-Phenotype Associations
Set type: phenotype
Association: gene-phenotype associations by automated GWAS curation
Measurement: genetic association by text-mining

Genes (86):
ADAMTS13 HMOX1 ELN MMP9 SELE SRD5A2 KIR2DL1 DAB2IP KIR2DL2 ARMS2 PPARA CSMD1 KIR2DS1 OSBPL10 IL6 SLC17A1 MTHFR LEPR LTA F2 SERPINA1 FGG C2 CDKN2B CFB
APOB FGA MMP3 TLR3 SKIC2 CCL2 NELFE SRD5A1 ESR2 TLR4 MTTP PLA2G7 P2RY12 AGT SERPINE1 LDLR INSIG2 LPA F5 TMPRSS6 F13A1 SLC2A10 IL10 APOE F12
ITGB3 NOS3 PTPN1 FGB TNF ESR1 ACE ADAM17 CHRNA7 CX3CR1 IL1B CFH PAFAH2 ADD1 CEBPA SCARB1 KIR2DL3 UGT1A1 HFE CHRNA3 CYP19A1 F7 CYBA APOC3 MMP1
VPS13D PPARG HTRA1 ICAM1 LIPC EDN1 ENPP1 MYB CD14 LOXL1 PCSK9

Set: Peripheral Vascular Diseases
